trif-dependent toll-like receptor signaling pathway
Homo sapiens, Harmonizome dataset GO Biological Process Annotations

Any series of molecular signals generated as a consequence of binding to a toll-like receptor where the TRIF adaptor mediates transduction of the signal. Toll-like receptors directly bind pattern motifs from a variety of microbial sources to initiate innate immune response. (Gene Ontology, GO_0035666)

Link: http://amigo.geneontology.org/amigo/term/GO:0035666
Set type: biological process
Association: gene-biological process associations from curated gene annotations
Measurement: association by literature curation

Genes (76):
- IRF7 (interferon regulatory factor 7)
- UBE2D1 (ubiquitin conjugating enzyme E2 D1)
- UBA52 (ubiquitin A-52 residue ribosomal protein fusion product 1)
- FOS (Fos proto-oncogene, AP-1 transcription factor subunit)
- MAPK10 (mitogen-activated protein kinase 10)
- TLR3 (toll like receptor 3)
- DUSP7 (dual specificity phosphatase 7)
- CDK1 (cyclin dependent kinase 1)
- RIPK1 (receptor interacting serine/threonine kinase 1)
- NFKBIA (NFKB inhibitor alpha)
- MEF2A (myocyte enhancer factor 2A)
- MAPK8 (mitogen-activated protein kinase 8)
- RIPK2 (receptor interacting serine/threonine kinase 2)
- NOD2 (nucleotide binding oligomerization domain containing 2)
- DUSP3 (dual specificity phosphatase 3)
- DUSP6 (dual specificity phosphatase 6)
- RPS6KA3 (ribosomal protein S6 kinase A3)
- UBE2D3 (ubiquitin conjugating enzyme E2 D3)
- IRF3 (interferon regulatory factor 3)
- TBK1 (TANK binding kinase 1)
- TLR4 (toll like receptor 4)
- UBC (ubiquitin C)
- MAP2K3 (mitogen-activated protein kinase kinase 3)
- JUN (Jun proto-oncogene, AP-1 transcription factor subunit)
- CREB1 (cAMP responsive element binding protein 1)
- RPS6KA2 (ribosomal protein S6 kinase A2)
- IKBKG (inhibitor of nuclear factor kappa B kinase regulatory subunit gamma)
- MAP2K6 (mitogen-activated protein kinase kinase 6)
- IKBKE (inhibitor of nuclear factor kappa B kinase subunit epsilon)
- NOD1 (nucleotide binding oligomerization domain containing 1)
- TRAF6 (TNF receptor associated factor 6)
- MAP2K2 (mitogen-activated protein kinase kinase 2)
- MAP2K4 (mitogen-activated protein kinase kinase 4)
- IRAK1 (interleukin 1 receptor associated kinase 1)
- RELA (RELA proto-oncogene, NF-kB subunit)
- CD14 (CD14 molecule)
- RIPK3 (receptor interacting serine/threonine kinase 3)
- IKBKB (inhibitor of nuclear factor kappa B kinase subunit beta)
- BIRC3 (baculoviral IAP repeat containing 3)
- UBB (ubiquitin B)
- IRAK2 (interleukin 1 receptor associated kinase 2)
- MAP3K7 (mitogen-activated protein kinase kinase kinase 7)
- CHUK (component of inhibitor of nuclear factor kappa B kinase complex)
- TANK (TRAF family member associated NFKB activator)
- ATF1 (activating transcription factor 1)
- RPS27A (ribosomal protein S27a)
- CASP8 (caspase 8)
- MAPK11 (mitogen-activated protein kinase 11)
- ATF2 (activating transcription factor 2)
- MEF2C (myocyte enhancer factor 2C)
- TAB1 (TGF-beta activated kinase 1 (MAP3K7) binding protein 1)
- TRAF3 (TNF receptor associated factor 3)
- UBE2D2 (ubiquitin conjugating enzyme E2 D2)
- RPS6KA1 (ribosomal protein S6 kinase A1)
- MAP2K1 (mitogen-activated protein kinase kinase 1)
- MAPK7 (mitogen-activated protein kinase 7)
- PPP2R5D (protein phosphatase 2 regulatory subunit B'delta)
- MAPKAPK3 (MAPK activated protein kinase 3)
- MAPK1 (mitogen-activated protein kinase 1)
- FADD (Fas associated via death domain)
- DUSP4 (dual specificity phosphatase 4)
- MAPK3 (mitogen-activated protein kinase 3)
- MAPK9 (mitogen-activated protein kinase 9)
- MAP2K7 (mitogen-activated protein kinase kinase 7)
- LY96 (lymphocyte antigen 96)
- NFKB1 (nuclear factor kappa B subunit 1)
- NFKB2 (nuclear factor kappa B subunit 2)
- TAB3 (TGF-beta activated kinase 1 (MAP3K7) binding protein 3)
- BIRC2 (baculoviral IAP repeat containing 2)
- NFKBIB (NFKB inhibitor beta)
- TAB2 (TGF-beta activated kinase 1 (MAP3K7) binding protein 2)
- ELK1 (ETS transcription factor ELK1)
- TICAM1 (TIR domain containing adaptor molecule 1)
- RPS6KA5 (ribosomal protein S6 kinase A5)
- MAPKAPK2 (MAPK activated protein kinase 2)
- MAPK14 (mitogen-activated protein kinase 14)
